MLN-120B
Homo sapiens, DSigDB

Evidence: kinase inhibitor profiling, Kinome Scan panel

Targets (6):
- CHUK (component of inhibitor of nuclear factor kappa B kinase complex): Kd 1000.0 nM
- CLK1 (CDC like kinase 1): Kd 640.0 nM
- CLK4 (CDC like kinase 4): Kd 1000.0 nM
- IKBKB (inhibitor of nuclear factor kappa B kinase subunit beta): Kd 19.0 nM
- PI4KB (phosphatidylinositol 4-kinase beta): Kd 270.0 nM
- TYK2 (tyrosine kinase 2): Kd 500.0 nM
